C22orf15
Homo sapiens, miEAA, NPInter mature

microRNAs (21):
hsa-miR-106a-3p, hsa-miR-454-3p, hsa-miR-548t-5p, hsa-miR-548n, hsa-miR-19a-3p, hsa-miR-561-3p, hsa-miR-181b-3p, hsa-miR-301b-3p, hsa-miR-10a-3p, hsa-miR-331-3p, hsa-miR-4295, hsa-miR-140-3p, hsa-miR-330-3p, hsa-miR-4319, hsa-miR-130b-3p, hsa-miR-19b-1-5p, hsa-miR-125a-3p, hsa-miR-125b-5p, hsa-miR-130a-3p, hsa-miR-301a-3p, hsa-miR-10b-3p
